Multiple glomerular cysts
Homo sapiens, Human Phenotype Ontology gene annotations

The presence of many cysts in the glomerulus of the kidney related to dilatation of the Bowman's capsule.

Identifier: HP:0100611
Parent terms: is a Abnormal renal glomerulus morphology

Genes with this phenotype in their diseases (14):
- HNF1B (HNF1 homeobox B): renal cysts and diabetes syndrome (OMIM:137920, 4/23)
- MT-ATP6 (mitochondrially encoded ATP synthase 6): Mitochondrial DNA-associated Leigh syndrome (ORPHA:255210, occasional)
- MT-ND1 (mitochondrially encoded NADH dehydrogenase 1): Mitochondrial DNA-associated Leigh syndrome (ORPHA:255210, occasional)
- MT-ND2 (mitochondrially encoded NADH dehydrogenase 2): Mitochondrial DNA-associated Leigh syndrome (ORPHA:255210, occasional)
- MT-ND3 (mitochondrially encoded NADH dehydrogenase 3): Mitochondrial DNA-associated Leigh syndrome (ORPHA:255210, occasional)
- MT-ND4 (mitochondrially encoded NADH dehydrogenase 4): Mitochondrial DNA-associated Leigh syndrome (ORPHA:255210, occasional)
- MT-ND5 (mitochondrially encoded NADH dehydrogenase 5): Mitochondrial DNA-associated Leigh syndrome (ORPHA:255210, occasional)
- MT-ND6 (mitochondrially encoded NADH dehydrogenase 6): Mitochondrial DNA-associated Leigh syndrome (ORPHA:255210, occasional)
- MT-TK (mitochondrially encoded tRNA lysine): Mitochondrial DNA-associated Leigh syndrome (ORPHA:255210, occasional)
- MT-TL1 (mitochondrially encoded tRNA leucine 1 (UUA/G)): Mitochondrial DNA-associated Leigh syndrome (ORPHA:255210, occasional)
- MT-TV (mitochondrially encoded tRNA valine): Mitochondrial DNA-associated Leigh syndrome (ORPHA:255210, occasional)
- MT-TW (mitochondrially encoded tRNA tryptophan): Mitochondrial DNA-associated Leigh syndrome (ORPHA:255210, occasional)
- MYOCD (myocardin): megabladder, congenital (OMIM:618719, 1/14)
- NPHP3 (nephrocystin 3): Meckel syndrome 7 (OMIM:267010, 1/7)
